# BL 1249

Organism: Homo sapiens
Source: Probes & Drugs

Targets (5):
- KCNK10 (potassium two pore domain channel subfamily K member 10): activator; biochemical pActivity 5.1
- KCNK18 (potassium two pore domain channel subfamily K member 18): biochemical pActivity 5.22
- KCNK2 (potassium two pore domain channel subfamily K member 2): activator; biochemical pActivity 5.26
- KMT2A (lysine methyltransferase 2A): biochemical pActivity 4.75
- MEN1 (menin 1): biochemical pActivity 4.75
